# combined or isolated pituitary hormone deficiency 1

Organism: Danio rerio
Source: Alliance of Genome Resources disease annotations
Evidence codes: IEA electronic annotation

A combined pituitary hormone deficiency that has material basis in homozygous, compound heterozygous, or heterozygous mutation in the POU1F1 gene on chromosome 3p11.

Associated genes (1):
- pou1f1 (POU class 1 homeobox 1): implicated via orthology, IEA based on POU1F1 (Hsa)

Identifier: DOID:0061019
Synonyms: Combined Pituitary Hormone Deficiency 1; combined pituitary hormone deficiency, dominant/recessive; CPHD1
Parent terms: is a autosomal dominant disease; is a autosomal recessive disease; is a Facies; is a Multiple Abnormalities; is a combined pituitary hormone deficiency
